Phenotype: Shortened QT interval
Species: Homo sapiens
Database: Human Phenotype Ontology gene annotations
Description: Decreased time between the start of the Q wave and the end of the T wave as measured by the electrocardiogram (EKG).
Identifier: HP:0012232
Parent terms: is a Abnormal QT interval

Genes with this phenotype in their diseases (11):
- CACNA1C (calcium voltage-gated channel subunit alpha1 C): Brugada syndrome 3 (OMIM:611875)
- MEN1 (menin 1): Multiple endocrine neoplasia type 1 (ORPHA:652, occasional)
- CACNB2 (calcium voltage-gated channel auxiliary subunit beta 2): Brugada syndrome 4 (OMIM:611876)
- CDC73 (cell division cycle 73): Parathyroid carcinoma (ORPHA:143, frequent); Hyperparathyroidism-jaw tumor syndrome (ORPHA:99880, frequent)
- CDKN1B (cyclin dependent kinase inhibitor 1B): Multiple endocrine neoplasia type 1 (ORPHA:652, occasional)
- CACNA2D1 (calcium voltage-gated channel auxiliary subunit alpha2delta 1): Congenital short QT syndrome (ORPHA:51083, obligate)
- CDKN2B (cyclin dependent kinase inhibitor 2B): Multiple endocrine neoplasia type 1 (ORPHA:652, occasional)
- KCNH2 (potassium voltage-gated channel subfamily H member 2): Congenital short QT syndrome (ORPHA:51083, obligate); short QT syndrome type 1 (OMIM:609620)
- KCNJ2 (potassium inwardly rectifying channel subfamily J member 2): short QT syndrome type 3 (OMIM:609622, 4/4); Congenital short QT syndrome (ORPHA:51083, obligate)
- KCNQ1 (potassium voltage-gated channel subfamily Q member 1): Congenital short QT syndrome (ORPHA:51083, obligate); short QT syndrome type 2 (OMIM:609621)
- SLC4A3 (solute carrier family 4 member 3): Congenital short QT syndrome (ORPHA:51083, obligate); short QT syndrome 7 (OMIM:620231)
